# combined oxidative phosphorylation deficiency 5

Organism: Homo sapiens
Source: Alliance of Genome Resources disease annotations
Evidence codes: IAGP association of genotype and phenotype

A combined oxidative phosphorylation deficiency characterized by severe hypotonia, lactic academia and congenital hyperammonemia that has material basis in homozygous or compound heterozygous mutation in the MRPS22 gene on chromosome 3q23.

Associated genes (1):
- MRPS22 (mitochondrial ribosomal protein S22): implicated, IAGP

Identifier: DOID:0111473
Synonyms: COXPD5; hypotonia with lactic acidemia and hyperammonemia
Parent terms: is a autosomal recessive disease; is a combined oxidative phosphorylation deficiency
